# mitochondrial ribosome

Organism: Gallus gallus
Source: Gene Ontology annotations
Aspect: cellular component
Evidence codes: IBA biological aspect of ancestor; IEA electronic annotation

A ribosome found in the mitochondrion of a eukaryotic cell; contains a characteristic set of proteins distinct from those of cytosolic ribosomes.

Genes annotated directly (1):
- MRPL20 (mitochondrial ribosomal protein L20): is active in, IBA | located in, IEA

Genes annotated directly: located in, IEA (11):
CHCHD1, DAP3, MRPL28, MRPL47, MRPL48, MRPL49, MRPL51, MRPL57, MRPS15, MTG1, MTG2

Further genes annotated to more specific terms (52):
- A0A8V0XMD7
- A0A8V1A7B7
- LOC121107538 (mitochondrial ribosomal protein L9)
- MRPL1 (mitochondrial ribosomal protein L1)
- MRPL10 (mitochondrial ribosomal protein L10)
- MRPL12 (mitochondrial ribosomal protein L12)
- MRPL15 (mitochondrial ribosomal protein L15)
- MRPL16 (mitochondrial ribosomal protein L16)
- MRPL17 (mitochondrial ribosomal protein L17)
- MRPL19 (mitochondrial ribosomal protein L19)
- MRPL2 (mitochondrial ribosomal protein L2)
- MRPL21 (mitochondrial ribosomal protein L21)
- MRPL22 (mitochondrial ribosomal protein L22)
- MRPL23 (mitochondrial ribosomal protein L23)
- MRPL27 (mitochondrial ribosomal protein L27)
- MRPL3 (mitochondrial ribosomal protein L3)
- MRPL30 (mitochondrial ribosomal protein L30)
- MRPL32 (mitochondrial ribosomal protein L32)
- MRPL36 (mitochondrial ribosomal protein L36)
- MRPL37 (mitochondrial ribosomal protein L37)
- MRPL39 (mitochondrial ribosomal protein L39)
- MRPL40 (mitochondrial ribosomal protein L40)
- MRPL41 (mitochondrial ribosomal protein L41)
- MRPL42 (mitochondrial ribosomal protein L42)
- MRPL43 (mitochondrial ribosomal protein L43)
- MRPL44 (mitochondrial ribosomal protein L44)
- MRPL46 (mitochondrial ribosomal protein L46)
- MRPL50 (mitochondrial ribosomal protein L50)
- MRPL53 (mitochondrial ribosomal protein L53)
- MRPL55 (mitochondrial ribosomal protein L55)
- MRPL58 (mitochondrial ribosomal protein L58)
- MRPS10 (mitochondrial ribosomal protein S10)
- MRPS11 (mitochondrial ribosomal protein S11)
- MRPS12 (mitochondrial ribosomal protein S12)
- MRPS14 (mitochondrial ribosomal protein S14)
- MRPS16 (mitochondrial ribosomal protein S16)
- MRPS17 (mitochondrial ribosomal protein S17)
- MRPS18A (mitochondrial ribosomal protein S18A)
- MRPS18C (mitochondrial ribosomal protein S18C)
- MRPS2 (mitochondrial ribosomal protein S2)
- MRPS22 (mitochondrial ribosomal protein S22)
- MRPS26 (mitochondrial ribosomal protein S26)
- MRPS27 (mitochondrial ribosomal protein S27)
- MRPS30 (mitochondrial ribosomal protein S30)
- MRPS31 (mitochondrial ribosomal protein S31)
- MRPS34 (mitochondrial ribosomal protein S34)
- MRPS35 (mitochondrial ribosomal protein S35)
- MRPS5 (mitochondrial ribosomal protein S5)
- MRPS6 (mitochondrial ribosomal protein S6)
- MRPS7 (mitochondrial ribosomal protein S7)
- MRPS9 (mitochondrial ribosomal protein S9)
- TPD52 (tumor protein D52)

Identifier: GO:0005761
Parent terms: is a organellar ribosome; part of mitochondrial matrix
Child terms with annotated genes: mitochondrial large ribosomal subunit (38); mitochondrial small ribosomal subunit (22)
